Organism: Homo sapiens
Source: ChEA3 tissue library, colon
Content: genes co-expressed with the factor in samples of this tissue

Co-expressed genes (300):
SPANXD, TGM4, ZNF530, OR4A10P, RP11-125H8.1, FBXO27, CCDC144NL, VGLL2, GYPE, GRIK4, FAM74A4, NDE1P2, ABCA17P, RP11-266L9.1, ZNF534, MTND1P28, ADAM3B, ASB11, LCE6A, GARIN2, RPL31P54, PHACTR3, TPRXL, TCP11, RP11-295P9.2,
CACNG6, LRRN4, RP5-892G5.2, SPATA16, ZNF529, SYT12, SDAD1P3, PRAMEF14, LRRC34, PPIAP28, VRTN, BRD7P1, CXADRP2, AC092646.2, TEX15, CYCSP26, XXBAC-BPG13B8.11, ZNF599, C10orf67, CEP41, PALM2AKAP2, LDHBP3, PLA2G4E, AC022153.1, AMY1A,
RP11-462B18.1, RFC5P1, RP11-606M12.1, PRSS55, CD200R1L, IFNWP18, WDR95P, RP11-483G21.3, OR7E18P, RP11-286H14.2, OR4A18P, PSG6, RP11-185O21.1, NANOGP1, RP11-429P3.2, SAMD7, RP11-429P7.1, FOXL2, SAA1, A2ML1, BAGE2, FAM90A28P, KRTAP5-7, RP11-15E1.6, SLC47A2,
RP11-231P20.2, ARL2BPP7, C1DP5, RFPL4AP3, ATF4P1, ATF4P2, RGPD3, FAM111B, KLHL10, OR4D11, CCDC38, DMP1, EIF3EP2, OPRM1, DEFB108B, DUXAP7, PDE11A, SOHLH2, CTD-3107M8.2, RP1, ELOCP24, ARGFXP2, HYAL4, RP11-545E8.1, LUZP4P1,
CLCN3P1, WHAMMP3, AC019178.3, TXNDC2, TMPRSS12, CYP46A1, RD3, NIFKP1, ABTB3, ACTR6P1, PLA2G4D, USP32P1, OR4D10, EIF3KP3, RP5-891H21.5, HSPE1P10, TRIM64B, KCNK18, RP11-139G7.1, RPS2P45, RP11-448N11.2, RP11-405F3.2, TNR, YTHDF1P1, RP3-474G15.1,
RP11-39H3.1, MRM3P2, FAM47E, RP11-402G3.6, RP11-69M1.4, CTB-95D12.1, CCDC30, MYCBPAP, SNX31, RP11-58A17.2, EFCAB10, RP11-204M4.1, RP11-157L3.11, BMPR1B, FOXL2NB, RPL17P40, RP11-629F19.1, HMGB1P38, FAM161A, SMPD4P1, SNTN, C1orf141, CTC-559E9.13, TSPYL3, RORB,
FBXO17, OR2D2, ANKRD20A19P, OR5F1, CFL1P1, KIF6, DYNAP, OR2U1P, ATP8B5P, OR8J1, RP1-69E11.3, APELA, RP4-725K1.1, SCGB1D4, TP63, GTF3AP1, CIMIP7, AC073387.2, DMC1, DPPA2P2, HUNK, AL662852.1, AL929561.1, BX248413.1, CR388407.1,
CR547123.1, CR933783.1, RP11-8H2.1, SIGLEC15, PLEKHD1, SGO1P2, SLC19A4P, SLC22A25, HYDIN, ZPBP2, RPL21P133, PDILT, NXNL2, DYDC2, SLC4A8, LYLDT1, PRAMEF19, CTD-2554C21.2, RP11-218D6.3, ZNF471, KIAA2012, OR4A12P, CXorf66, RP11-132J14.3, PIEZO1P2,
PRAMEF35P, OR7D2, GAPDHP57, CCDC81, GP6, NLRP5, RP11-561O4.1, MRE11P1, RP11-561N12.8, HYAL6P, SCRG1, TGM5, LIMK1, SPTLC3, PAAF1, RNF17, TRAV7, DEFB108E, FAUP2, CFAP92, RP11-179G8.1, GRM1, RP1-140K8.3, NANOGP8, RP11-95P2.4,
RPSAP21, CTD-2651B20.5, C11orf98P1, ZNF735, OR1X1P, MTCO3P20, ALDH7A1P1, OR1J1, SERPINA12, ANKRD20A10P, SLC7A14, RP11-626I20.2, VN2R1P, FAM217A, WHAMMP2, TPH2, ST13P18, FAM186A, FRG2MP, SLC24A2, RP11-74M13.4, AC011242.5, FBXW12, NPAP1, GLT6D1,
DCAF4L2, ARMS2, ZNF280B, ZNF781, TVP23CP1, VENTXP4, GUCA1C, ZNF480, GKN3P, RP11-466F5.6, PXMP4, COX7B2, RP4-792G4.3, NUDCD2, UBTFL5, AC112220.2, PRR11, EPS15P1, SOD1P1, CTC-457E21.4, RIPPLY3, AC009313.2, PFN4, UNC80, RNF19BPX,
BRDT, RP11-277J24.1, KCNMB3, GOLGA8IP, TMPRSS11B, TRAPPC3L, ETF1P3, CNGB1, TRPM3, RHD, HNRNPA1P30, CLNS1AP1, TMEM213, CCDC144A, PRDM7, TERB1, SPANXN1, RP11-432M8.10, AC008132.13, ZNF99, VN1R53P, EFCAB12, RP11-81A1.3, ARHGAP28, DUXA

Transcription factor: WT1 (WT1 transcription factor)
